# Other disorders of bladder

Organism: Homo sapiens
Source: Enrichr library PheWeb 2019
Set type: genes mapped to variants associated with a trait
Resource: http://pheweb.sph.umich.edu/

Genes (24):
NAA40, MACROD1, GPR75-ASB3, ODC1, MUC20, TACC2, HSPA13, ASTN2, EBF1, EFL1, EDAR, KLRB1, NCAN, DCDC2C, CNTN5, AL445989.1, OTUB1, COX7B2, SH3RF3, AC073528.1, DRICH1, ADGRL3, SIAH3, MARK2
